Therapeutic Target Database, clinical trial target

Drugs by highest clinical status
Phase 1: RG3039 (inhibitor)

Function: Decapping scavenger enzyme that catalyzes the cleavage of a residual cap structure following the degradation of mRNAs by the 3'->5' exosome-mediated mRNA decay pathway. Hydrolyzes cap analog structures like 7-methylguanosine nucleoside triphosphate (m7GpppG) with up to 10 nucleotide substrates (small capped oligoribonucleotides) and specifically releases 5'-phosphorylated RNA fragments and 7-methylguanosine monophosphate (m7GMP). Cleaves cap analog structures like tri-methyl guanosine nucleoside triphosphate (m3(2,2,7)GpppG) with very poor efficiency. Does not hydrolyze unmethylated cap analog (GpppG) and shows no decapping activity on intact m7GpppG-capped mRNA molecules longer than 25 nucleotides. Does not hydrolyze 7-methylguanosine diphosphate (m7GDP) to m7GMP (PubMed:22985415). May also play a role in the 5'->3 mRNA decay pathway; m7GDP, the downstream product released by the 5'->3' mRNA mediated decapping activity, may be also converted by DCPS to m7GMP (PubMed:14523240). Binds to m7GpppG and strongly to m7GDP. Plays a role in first intron splicing of pre- mRNAs. Inhibits activation-induced cell death.
EC number: EC 3.6.1.59
Class: Acid anhydrides hydrolase
Synonyms: Scavenger mRNA-decapping enzyme DcpS; Histidine triad protein member5; Hint-related 7meGMP-directed hydrolase; HINT-5; DCS-1; DCPS
Gene: DCPS
Target: Scavenger decapping enzyme DcpS (DCPS)
